# molybdopterin adenylyltransferase activity

Organism: Danio rerio
Source: Gene Ontology annotations
Aspect: molecular function
Evidence codes: IEA electronic annotation

Catalysis of the reaction ATP + molybdopterin = diphosphate + adenylyl-molybdopterin.

Genes annotated directly (2):
- gphna (gephyrin a): enables, IEA
- gphnb (gephyrin b): enables, IEA

Identifier: GO:0061598
Parent terms: is a adenylyltransferase activity
